# negative regulation of cellular protein metabolic process (GO:0032269)

Organism: Caenorhabditis elegans
Source: WormEnrichr library GO Biological Process AutoRIF
Set type: genes linked to the term through PubMed papers that mention both

Genes (72):
inx-14, cye-1, eat-4, unc-29, inx-22, arf-1, glr-1, rpm-1, cav-2, mafr-1, wrm-1, dbl-1, daf-4, pmk-1, egl-19, dat-1, nipi-3, unc-87, rsa-2, sma-6, mrp-1, unc-5, lin-3, dsh-2, pcn-1,
dpy-27, rho-1, unc-101, skn-1, unc-38, agef-1, daf-12, cmk-1, mom-5, cav-1, crh-1, apr-1, nfyb-1, unc-13, tbx-2, ced-10, cebp-1, unc-63, daf-16, rab-3, inx-19, daf-1, bkip-1, gck-1, inx-21,
cul-4, npr-12, sys-1, inx-8, daf-15, egl-5, mig-5, let-23, slo-2, unc-2, inx-9, glp-1, mig-2, ckk-1, hsp-6, F46C5.9, zyg-1, hsp-4, smc-4, unc-6, lig-4, dop-1
